Pipistrellus bat coronavirus HKU5: curated Gene Ontology annotations
Source: UniProt-GOA
Evidence codes: IDA direct assay; ISS sequence or structural similarity

host cell cytoplasm (cellular component, GO:0030430)
- rep (Replicase polyprotein 1ab): located in, ISS
- ORF4b (Non-structural protein ORF4b): located in, ISS

host cell mitochondrion (cellular component, GO:0033650)
- 3b (Non-structural protein 3b): located in, ISS

host cell nucleus (cellular component, GO:0042025)
- ORF4b: located in, IDA PMID:24443473

symbiont-mediated suppression of host type I interferon-mediated signaling pathway (biological process, GO:0039502)
- ORF4b: involved in, IDA PMID:24443473

cysteine-type deubiquitinase activity (molecular function, GO:0004843)
- 1a (Replicase polyprotein 1a): enables, ISS

methyltransferase cap1 activity (molecular function, GO:0004483)
- rep: enables, ISS
